ASP-4058
Homo sapiens, Probes & Drugs

Targets (4):
- S1PR1 (sphingosine-1-phosphate receptor 1): agonist, modulator; biochemical pActivity 8.13
- S1PR4 (sphingosine-1-phosphate receptor 4): agonist; biochemical pActivity 5.64
- S1PR3 (sphingosine-1-phosphate receptor 3): agonist; biochemical pActivity 6.04
- S1PR5 (sphingosine-1-phosphate receptor 5): agonist, modulator; biochemical pActivity 8.12
